gut granules enlarged
Caenorhabditis elegans, WormBase phenotype annotations

Animals exhibit larger inclusions within the intestinal cytoplasm, including birefringent crystalline objects and other dark-staining endosomes. In C. elegans these contents typically include glycogen granules (polysaccharide storage), rhabditin (carbohydrate storage), yolk granules (lipid and protein), and concentrated waste products (Wormatlas).

Identifier: WBPhenotype:0001919
Parent terms: is a gut granule morphology variant

Genes whose perturbation gives this phenotype (9):
- cdc-48.1 (Transitional endoplasmic reticulum ATPase homolog 1): (RNAi) WBPaper00030999
- vit-4 (Vitellogenin-4): (RNAi) WBPaper00053407
- ufd-1 (Ubiquitin fusion degradation protein 1 homolog): (RNAi) WBPaper00030999
- cdc-48.2 (Transitional endoplasmic reticulum ATPase homolog 2): (RNAi) WBPaper00030999
- icd-1 (Transcription factor BTF3 homolog): (RNAi) WBPaper00041512
- vit-3 (Vitellogenin-3): (RNAi) WBPaper00053407
- vit-5 (Vitellogenin-5): (RNAi) WBPaper00053407
- pyr-1 (Glutamine-dependent carbamoyl-phosphate synthase): (RNAi) WBPaper00035924
- C06A1.9 (ncRNA): (RNAi) WBPaper00030999
